# alveolar lamellar body

Organism: Canis lupus familiaris
Source: Gene Ontology annotations
Aspect: cellular component
Evidence codes: IBA biological aspect of ancestor; IEA electronic annotation

A specialized secretory organelle found in type II pneumocytes and involved in the synthesis, secretion, and reutilization of pulmonary surfactant.

Genes annotated directly (4):
- SFTPB (surfactant protein B): is active in, IBA | located in, IEA
- SFTPC (surfactant protein C): is active in, IBA | located in, IEA
- CTSH (cathepsin H): located in, IEA
- NAPSA (napsin A aspartic peptidase): located in, IEA

Identifier: GO:0097208
Parent terms: is a lamellar body
